decreased cochlear outer hair cell number
Mus musculus, Mouse Genome Informatics, Mammalian Phenotype annotations of single-gene genotypes

decreased number (or less than the expected 3 rows) of the columnar outer hair sensory cells of the organ of Corti

Identifier: MP:0004402
Synonyms: decreased cochlea auditory OHC number; decreased cochlea auditory outer hair cell number; decreased cochlear OHC number; reduced cochlear outer hair cell number
Parent terms: is a abnormal cochlear outer hair cell number; is a decreased cochlear hair cell number
Child terms with annotated genes: absent cochlear outer hair cells (10)

Genes whose perturbation gives this phenotype (29):
- Alg10 (ALG10 alpha-1,2-glucosyltransferase): Alg10b<nse5>/Alg10b<nse5> PMID:24303013
- Ap1g1 (adaptor protein complex AP-1, gamma 1 subunit): Ap1g1<fgt>/Ap1g1<fgt> PMID:27090238
- Atp6v1b1 (ATPase, H+ transporting, lysosomal V1 subunit B1): Atp6v1b1<vtx>/Atp6v1b1<vtx> PMID:28934385
- Cachd1 (cache domain containing 1): Cachd1<em1Kjn>/Cachd1<em1Kjn> PMID:34388681
- Cdh23 (cadherin related 23 (otocadherin)): Cdh23<v>/Cdh23<+> PMID:14648237; Cdh23<12J>/Cdh23<12J> PMID:20644563; Cdh23<tm1.1Kjn>/Cdh23<tm1.1Kjn> PMID:28287619
- Cdkn2d (cyclin dependent kinase inhibitor 2D): Cdkn2d<tm1Maro>/Cdkn2d<tm1Maro> PMID:17287518
- Cldn9 (claudin 9): Cldn9<nmf329>/Cldn9<nmf329> PMID:19696885
- Cm (coloboma deletion region): Cm/+ PMID:11259677
- Fgf20 (fibroblast growth factor 20): Fgf20<tm1.1Dor>/Fgf20<tm1.1Dor> PMID:22235191
- Fgfr1 (fibroblast growth factor receptor 1): Fgfr1<Hspy>/Fgfr1<+> PMID:15630379; Fgfr1<tm2Jrt>/Fgfr1<tm2Jrt> PMID:12194867
- Gas2 (growth arrest specific 2): Gas2<tm1a(EUCOMM)Hmgu>/Gas2<tm1a(EUCOMM)Hmgu> PMID:33964205
- Gfi1 (growth factor independent 1 transcription repressor): Gfi1<tm1Sho>/Gfi1<tm1Sho> PMID:12441305
- Gsdme (gasdermin E): Gsdme<tm1Ant>/Gsdme<tm1Ant> PMID:16023581
- Hgf (hepatocyte growth factor): Hgf<tm1Tbf>/Hgf<tm1Tbf> PMID:32152201
- Hr (Hr, lysine demethylase and nuclear receptor corepressor): Hr<rh>/Hr<rh> PMID:10536052
- Igf1r (insulin-like growth factor I receptor): Igf1r<tm2.1Arge>/Igf1r<tm2.1Arge> PMID:22159122
- Jag1 (jagged 1): Jag1<Slalom>/Jag1<+> PMID:11181574; Jag1<Mhdahtu>/Jag1<+> PMID:11259677; Jag1<Yo>/Jag1<+>
- Klc2 (kinesin light chain 2): Klc2<em1Jgao>/Klc2<em1Jgao> PMID:34014435
- m12Anu: m12Anu/m12Anu PMID:24086324
- Mif (macrophage migration inhibitory factor (glycosylation-inhibiting factor)): Mif<tm1Mky>/Mif<tm1Mky> PMID:25194790
- Myo3a (myosin IIIA): Myo3a<tm1.1Mckg>/Myo3a<tm1.1Mckg> PMID:21165622
- Myo7a (myosin VIIA): Myo7a<4626SB>/Myo7a<+> PMID:14648237
- Nptn (neuroplastin): Nptn<pitch>/Nptn<pitch> PMID:26740663
- Slc12a2 (solute carrier family 12, member 2): Slc12a2<tm1Ges>/Slc12a2<tm1Ges> PMID:10480906
- Slc26a5 (solute carrier family 26, member 5): Slc26a5<tm3Jnz>/Slc26a5<tm3Jnz> PMID:18466744
- Slc44a2 (solute carrier family 44, member 2): Slc44a2<tm1.2Tec>/Slc44a2<tm1.2Tec> PMID:26463873; Slc44a2<tm1.2Tec>/Slc44a2<+> PMID:26463873
- Thrb (thyroid hormone receptor beta): Thrb<tm4Few>/Thrb<tm4Few> PMID:12925699
- Tshr (thyroid stimulating hormone receptor): Tshr<hyt>/Tshr<hyt> PMID:10575115
- Ush2a (usherin): Ush2a<tm1Tili>/Ush2a<tm1Tili> PMID:17360538

Further genes annotated to more specific terms (9):
- Col11a1 (collagen, type XI, alpha 1)
- Cys1 (cystin 1)
- Slc12a7 (solute carrier family 12, member 7)
- Kcne1 (potassium voltage-gated channel, Isk-related subfamily, member 1)
- Pou4f3 (POU domain, class 4, transcription factor 3)
- mix
- Acan (aggrecan)
- Clrn1 (clarin 1)
- Tmprss3 (transmembrane protease, serine 3)
